# immunodeficiency 56

Organism: Rattus norvegicus
Source: Alliance of Genome Resources disease annotations
Evidence codes: IEA electronic annotation

A combined T cell and B cell immunodeficiency characterized by B- and T-cell defects including defective class-switched B cells, low IgG, defective antibody response, and defective T-cell responses to certain antigens, and variable dysfunction of NK cells that has material basis in homozygous or compound heterozygous mutation in the IL21R gene on chromosome 16p12.1.

Associated genes (1):
- Il21r (interleukin 21 receptor): implicated via orthology, IEA based on IL21R (Hsa)

Identifier: DOID:0111982
Synonyms: combined immunodeficiency due to IL21R deficiency; cryptosporidiosis-chronic cholangitis-liver disease syndrome; IL21R immunodeficiency; IL21R-RELATED CONDITION; IMD56; immunodeficiency type 56
Parent terms: is a autosomal recessive disease; is a combined T cell and B cell immunodeficiency
